dol-P-Man:Man(5)GlcNAc(2)-PP-Dol alpha-1,3-mannosyltransferase activity
Xenopus tropicalis, Gene Ontology annotations

Catalysis of the reaction: an alpha-D-Man-(1->2)-alpha-D-Man-(1->2)-alpha-D-Man-(1->3)-[alpha-D-Man-(1->6)]-beta-D-Man-(1->4)-beta-D-GlcNAc-(1->4)-alpha-D-GlcNAc-diphospho-di-trans,poly-cis-dolichol + a di-trans,poly-cis-dolichyl beta-D-mannosyl phosphate = an alpha-D-Man-(1->2)-alpha-D-Man-(1->2)-alpha-D-Man-(1->3)-[alpha-D-Man-(1->3)-alpha-D-Man-(1->6)]-beta-D-Man-(1->4)-beta-D-GlcNAc-(1->4)-alpha-D-GlcNAc-diphospho-di-trans,poly-cis-dolichol + a di-trans,poly-cis-dolichyl phosphate + H+.

Identifier: GO:0052925
Parent terms: is a alpha-1,3-mannosyltransferase activity; is a GlcNAc(2)-PP-Dol mannosyltransferase activity
Aspect: molecular function
Evidence codes: IBA biological aspect of ancestor; IEA electronic annotation

Genes annotated directly (1):
- alg3 (ALG3, alpha-1,3- mannosyltransferase): enables, IEA; IBA
